MAX (MYC associated transcriptional regulator X)
Homo sapiens, TransmiR v3, ChIP-seq

Level 1: binding at a predicted promoter (452):
hsa-mir-4300, hsa-mir-212, hsa-mir-3201, hsa-mir-5192, hsa-mir-563, hsa-mir-337, hsa-mir-12132, hsa-mir-6131, hsa-mir-10393, hsa-mir-9718, hsa-mir-4667, hsa-mir-4536-1, hsa-mir-4683, hsa-mir-132, hsa-mir-564, hsa-mir-5571, hsa-mir-299, hsa-mir-4689, hsa-mir-4757, hsa-mir-5011, hsa-mir-4464, hsa-mir-7152, hsa-mir-329-2, hsa-mir-3178, hsa-mir-1206,
hsa-mir-4291, hsa-mir-3150b, hsa-mir-1193, hsa-mir-3943, hsa-mir-4712, hsa-mir-7849, hsa-mir-6077, hsa-mir-6724-4, hsa-mir-12127, hsa-mir-12130, hsa-mir-3154, hsa-mir-126, hsa-mir-4696, hsa-mir-3664, hsa-mir-3714, hsa-mir-320b-1, hsa-mir-6782, hsa-mir-603, hsa-mir-4508, hsa-mir-9851, hsa-mir-146b, hsa-mir-4734, hsa-mir-323a, hsa-mir-4266, hsa-mir-6760,
hsa-mir-3688-2, hsa-mir-4256, hsa-mir-642b, hsa-mir-3689f, hsa-mir-6083, hsa-mir-378h, hsa-mir-1843, hsa-mir-4678, hsa-mir-6724-3, hsa-mir-3184, hsa-mir-7112, hsa-mir-190a, hsa-mir-7973-2, hsa-mir-5703, hsa-mir-1972-2, hsa-mir-6863, hsa-mir-4783, hsa-mir-4294, hsa-mir-1301, hsa-mir-320e, hsa-mir-758, hsa-mir-4289, hsa-mir-1470, hsa-mir-596, hsa-mir-5186,
hsa-mir-4429, hsa-mir-8059, hsa-mir-455, hsa-mir-6784, hsa-mir-1184-1, hsa-mir-1285-2, hsa-mir-5704, hsa-mir-8074, hsa-mir-3195, hsa-mir-7846, hsa-mir-4692, hsa-mir-10397, hsa-mir-548d-2, hsa-mir-4280, hsa-mir-12122, hsa-mir-4492, hsa-mir-10399, hsa-mir-24-2, hsa-mir-4735, hsa-mir-9983, hsa-mir-7852, hsa-mir-4513, hsa-mir-203b, hsa-mir-548v, hsa-mir-4778,
hsa-mir-3919, hsa-mir-197, hsa-mir-4758, hsa-mir-5684, hsa-mir-12124, hsa-mir-12128, hsa-mir-583, hsa-mir-5693, hsa-mir-3185, hsa-mir-8065, hsa-mir-4301, hsa-mir-4754, hsa-mir-9-2, hsa-mir-3180-5, hsa-mir-5189, hsa-mir-657, hsa-mir-10401, hsa-mir-219b, hsa-mir-12136, hsa-mir-12115, hsa-mir-5093, hsa-mir-4708, hsa-mir-8076, hsa-mir-4520-2, hsa-mir-1234,
hsa-mir-6737, hsa-mir-33b, hsa-mir-3159, hsa-mir-125b-1, hsa-mir-6872, hsa-mir-12133, hsa-mir-144, hsa-mir-10396a, hsa-mir-4420, hsa-mir-10400, hsa-mir-99a, hsa-mir-4737, hsa-mir-3689d-1, hsa-mir-650, hsa-mir-9898, hsa-mir-617, hsa-mir-6757, hsa-mir-9986, hsa-mir-10522, hsa-mir-10526, hsa-mir-665, hsa-mir-149, hsa-mir-4767, hsa-mir-1199, hsa-mir-675,
hsa-mir-4703, hsa-mir-618, hsa-mir-1184-3, hsa-mir-4309, hsa-mir-7155, hsa-mir-6716, hsa-mir-3139, hsa-mir-2681, hsa-mir-4279, hsa-mir-4472-1, hsa-mir-4270, hsa-mir-190b, hsa-mir-3648-1, hsa-mir-548ao, hsa-mir-147a, hsa-mir-3928, hsa-mir-6796, hsa-mir-4526, hsa-mir-5696, hsa-mir-3183, hsa-mir-3945, hsa-mir-3151, hsa-mir-6165, hsa-mir-4697, hsa-mir-3158-2,
hsa-mir-12129, hsa-mir-3921, hsa-mir-4276, hsa-mir-6860, hsa-mir-422a, hsa-mir-4799, hsa-mir-3065, hsa-mir-6529, hsa-mir-329-1, hsa-mir-4649, hsa-mir-5680, hsa-mir-12119, hsa-mir-6777, hsa-mir-4501, hsa-mir-6787, hsa-mir-3085, hsa-mir-4298, hsa-mir-12125, hsa-mir-3186, hsa-mir-2052, hsa-mir-3670-4, hsa-mir-4740, hsa-mir-4522, hsa-mir-451b, hsa-mir-6721,
hsa-mir-8053, hsa-mir-4780, hsa-mir-5589, hsa-mir-1207, hsa-mir-6756, hsa-mir-3649, hsa-mir-3689e, hsa-mir-7151, hsa-mir-6080, hsa-mir-4466, hsa-mir-3180-4, hsa-mir-5004, hsa-mir-3145, hsa-mir-10392, hsa-mir-6842, hsa-mir-4443, hsa-mir-548av, hsa-mir-3665, hsa-mir-6089-1, hsa-mir-1275, hsa-mir-3678, hsa-mir-27a, hsa-mir-4659b, hsa-mir-3934, hsa-mir-5700,
hsa-mir-10395, hsa-mir-492, hsa-mir-1225, hsa-mir-1208, hsa-mir-5708, hsa-mir-5190, hsa-mir-6090, hsa-mir-124-2, hsa-mir-1294, hsa-mir-1247, hsa-mir-543, hsa-mir-3148, hsa-mir-4442, hsa-mir-10523, hsa-mir-4638, hsa-mir-1184-2, hsa-mir-3913-2, hsa-mir-1302-7, hsa-mir-129-2, hsa-mir-4260, hsa-mir-6765, hsa-mir-3147, hsa-let-7c, hsa-mir-4290, hsa-mir-8070,
hsa-mir-9903, hsa-mir-718, hsa-mir-548t, hsa-mir-139, hsa-mir-6724-1, hsa-mir-7-2, hsa-mir-451a, hsa-mir-642a, hsa-mir-3124, hsa-mir-3661, hsa-mir-1538, hsa-mir-4732, hsa-mir-2682, hsa-mir-196b, hsa-mir-4736, hsa-mir-3190, hsa-mir-548h-2, hsa-mir-221, hsa-mir-3925, hsa-mir-4776-2, hsa-mir-3167, hsa-mir-4674, hsa-mir-23a, hsa-mir-12135, hsa-mir-4488,
hsa-mir-6791, hsa-mir-4660, hsa-mir-3143, hsa-mir-204, hsa-mir-6068, hsa-mir-4521, hsa-mir-6129, hsa-mir-3915, hsa-mir-5689, hsa-mir-1179, hsa-mir-5580, hsa-mir-26a-1, hsa-mir-548ax, hsa-mir-3199-1, hsa-mir-9-1, hsa-mir-8075, hsa-mir-21, hsa-mir-6788, hsa-mir-6511a-2, hsa-mir-3927, hsa-mir-12117, hsa-mir-4299, hsa-mir-497, hsa-mir-3619, hsa-mir-12118,
hsa-mir-1250, hsa-mir-3059, hsa-mir-5087, hsa-mir-10a, hsa-mir-5002, hsa-mir-3675, hsa-mir-5707, hsa-mir-548o, hsa-mir-6815, hsa-mir-30a, hsa-mir-4514, hsa-mir-606, hsa-mir-3622b, hsa-mir-1197, hsa-mir-7845, hsa-mir-3689b, hsa-mir-4733, hsa-mir-371b, hsa-mir-122b, hsa-mir-495, hsa-mir-3188, hsa-mir-568, hsa-mir-1302-3, hsa-mir-4530, hsa-mir-11401,
hsa-mir-4795, hsa-mir-4293, hsa-mir-335, hsa-mir-135b, hsa-mir-4487, hsa-mir-4284, hsa-mir-3202-2, hsa-mir-4496, hsa-mir-3180-1, hsa-mir-3975, hsa-mir-342, hsa-mir-4505, hsa-mir-4486, hsa-mir-663a, hsa-mir-7156, hsa-mir-1228, hsa-mir-128-2, hsa-mir-1252, hsa-mir-4516, hsa-mir-4684, hsa-mir-1257, hsa-mir-1302-10, hsa-mir-6880, hsa-mir-3180-2, hsa-mir-8078,
hsa-mir-3179-3, hsa-mir-3976, hsa-mir-3663, hsa-mir-219a-1, hsa-mir-6859-2, hsa-mir-3689c, hsa-mir-3913-1, hsa-mir-661, hsa-mir-5197, hsa-mir-7853, hsa-mir-4705, hsa-mir-137, hsa-mir-649, hsa-mir-1972-1, hsa-mir-125b-2, hsa-mir-10396b, hsa-mir-3689a, hsa-mir-6076, hsa-mir-548f-5, hsa-mir-380, hsa-mir-4794, hsa-mir-4801, hsa-mir-1302-2, hsa-mir-6073, hsa-mir-4278,
hsa-mir-3174, hsa-mir-3918, hsa-mir-151b, hsa-mir-4716, hsa-mir-8087, hsa-mir-3180-3, hsa-mir-379, hsa-mir-548h-5, hsa-mir-1205, hsa-mir-12114, hsa-mir-602, hsa-mir-6720, hsa-mir-10398, hsa-mir-12116, hsa-mir-5691, hsa-mir-1272, hsa-mir-10525, hsa-mir-759, hsa-mir-12126, hsa-mir-4710, hsa-mir-4656, hsa-mir-5188, hsa-mir-4325, hsa-mir-1302-9, hsa-mir-4477a,
hsa-mir-222, hsa-mir-6770-2, hsa-mir-4802, hsa-mir-4437, hsa-mir-3681, hsa-mir-3648-2, hsa-mir-494, hsa-mir-4772, hsa-mir-9899, hsa-mir-6724-2, hsa-mir-6510, hsa-mir-9902-2, hsa-mir-4262, hsa-mir-3179-2, hsa-mir-1268a, hsa-mir-651, hsa-mir-5692c-2, hsa-mir-4322, hsa-mir-150, hsa-mir-3529, hsa-mir-548ag-2, hsa-mir-10394, hsa-mir-330, hsa-mir-4536-2, hsa-mir-548x-2,
hsa-mir-3166, hsa-mir-766, hsa-mir-12121, hsa-mir-195, hsa-mir-4746, hsa-mir-4531, hsa-mir-548z, hsa-mir-338, hsa-mir-499b, hsa-mir-4768, hsa-mir-6086, hsa-mir-3689d-2, hsa-mir-770, hsa-mir-4715, hsa-mir-4759, hsa-mir-199b, hsa-mir-4739, hsa-mir-670, hsa-mir-4316, hsa-mir-4671, hsa-mir-378i, hsa-mir-4645, hsa-mir-4277, hsa-mir-411, hsa-mir-4520-1,
hsa-mir-3908, hsa-mir-3650

Level 2: binding at a promoter supported by high-throughput data (930):
hsa-mir-3912, hsa-mir-1266, hsa-mir-6752, hsa-mir-7850, hsa-mir-4666a, hsa-mir-19b-1, hsa-mir-6824, hsa-mir-6833, hsa-mir-1267, hsa-mir-1180, hsa-mir-301b, hsa-mir-3128, hsa-mir-4769, hsa-mir-4761, hsa-mir-4756, hsa-mir-6504, hsa-mir-4742, hsa-mir-450a-1, hsa-mir-6865, hsa-mir-6889, hsa-mir-4668, hsa-mir-6803, hsa-mir-6500, hsa-mir-1258, hsa-mir-4653,
hsa-mir-5001, hsa-mir-877, hsa-mir-4452, hsa-mir-5572, hsa-mir-575, hsa-mir-6079, hsa-mir-922, hsa-mir-4785, hsa-mir-186, hsa-mir-4451, hsa-mir-3115, hsa-mir-873, hsa-mir-550a-1, hsa-mir-6831, hsa-mir-501, hsa-mir-301a, hsa-mir-4749, hsa-mir-1273a, hsa-mir-6817, hsa-mir-551a, hsa-mir-128-1, hsa-mir-1273c, hsa-mir-95, hsa-mir-5688, hsa-mir-1273f,
hsa-mir-1237, hsa-mir-760, hsa-mir-3680-1, hsa-mir-6792, hsa-mir-138-1, hsa-mir-2467, hsa-mir-6780a, hsa-mir-4525, hsa-mir-6513, hsa-mir-1296, hsa-mir-500a, hsa-mir-4479, hsa-mir-185, hsa-mir-939, hsa-mir-5089, hsa-mir-3654, hsa-mir-6893, hsa-mir-107, hsa-mir-5094, hsa-mir-6820, hsa-mir-652, hsa-mir-3615, hsa-mir-1256, hsa-mir-6805, hsa-mir-1238,
hsa-mir-5706, hsa-mir-7-1, hsa-mir-8072, hsa-mir-146a, hsa-mir-1343, hsa-mir-6785, hsa-mir-1293, hsa-mir-620, hsa-mir-6728, hsa-mir-4664, hsa-mir-4523, hsa-mir-6769a, hsa-mir-4707, hsa-mir-544b, hsa-mir-941-3, hsa-mir-19a, hsa-mir-210, hsa-mir-621, hsa-mir-148b, hsa-mir-4648, hsa-mir-578, hsa-mir-5695, hsa-mir-6746, hsa-mir-4295, hsa-mir-503,
hsa-mir-7974, hsa-mir-6726, hsa-mir-4637, hsa-mir-3125, hsa-mir-6854, hsa-mir-4633, hsa-mir-3935, hsa-mir-7150, hsa-mir-3191, hsa-mir-548f-3, hsa-mir-4700, hsa-mir-3929, hsa-mir-3173, hsa-mir-5588, hsa-mir-6843, hsa-mir-2909, hsa-mir-553, hsa-mir-3680-2, hsa-mir-6758, hsa-mir-130a, hsa-mir-6738, hsa-mir-4447, hsa-mir-4677, hsa-mir-1200, hsa-mir-5090,
hsa-mir-6751, hsa-mir-4691, hsa-mir-4775, hsa-mir-941-1, hsa-let-7a-2, hsa-mir-6827, hsa-mir-6767, hsa-mir-548n, hsa-mir-298, hsa-let-7a-3, hsa-mir-1181, hsa-mir-601, hsa-mir-3171, hsa-mir-6852, hsa-mir-20a, hsa-mir-4680, hsa-mir-429, hsa-mir-4428, hsa-mir-3117, hsa-mir-6764, hsa-mir-374a, hsa-mir-101-2, hsa-mir-3609, hsa-mir-4480, hsa-mir-641,
hsa-mir-98, hsa-mir-4760, hsa-let-7g, hsa-mir-548a-3, hsa-mir-584, hsa-mir-4534, hsa-mir-3666, hsa-mir-6859-1, hsa-mir-1976, hsa-mir-1277, hsa-mir-7705, hsa-mir-182, hsa-mir-6890, hsa-mir-5010, hsa-mir-1910, hsa-mir-676, hsa-mir-6776, hsa-mir-130b, hsa-mir-6786, hsa-mir-3940, hsa-mir-762, hsa-mir-3691, hsa-mir-548f-1, hsa-mir-8055, hsa-mir-627,
hsa-mir-3651, hsa-mir-593, hsa-mir-1278, hsa-mir-623, hsa-let-7f-2, hsa-mir-320b-2, hsa-mir-4436b-1, hsa-mir-551b, hsa-mir-4764, hsa-mir-605, hsa-mir-6855, hsa-mir-548an, hsa-mir-499a, hsa-mir-6895, hsa-mir-658, hsa-mir-4453, hsa-mir-6802, hsa-mir-4796, hsa-mir-191, hsa-mir-8086, hsa-mir-4535, hsa-mir-6753, hsa-mir-6840, hsa-mir-4729, hsa-mir-643,
hsa-mir-4685, hsa-mir-1262, hsa-let-7b, hsa-mir-4672, hsa-mir-6879, hsa-mir-3198-1, hsa-mir-7162, hsa-mir-6844, hsa-mir-609, hsa-mir-1912, hsa-mir-4750, hsa-mir-6874, hsa-mir-6511a-1, hsa-mir-7856, hsa-mir-22, hsa-mir-5047, hsa-mir-3164, hsa-mir-548b, hsa-mir-1227, hsa-mir-6849, hsa-mir-340, hsa-mir-6761, hsa-mir-1302-5, hsa-mir-3677, hsa-mir-28,
hsa-mir-550a-2, hsa-mir-6885, hsa-mir-3194, hsa-mir-2278, hsa-mir-8063, hsa-mir-4654, hsa-mir-6770-1, hsa-mir-6881, hsa-mir-6774, hsa-mir-3679, hsa-mir-200c, hsa-mir-4766, hsa-mir-3605, hsa-mir-3146, hsa-mir-365a, hsa-mir-193a, hsa-mir-548u, hsa-mir-6888, hsa-mir-548c, hsa-mir-6084, hsa-mir-3198-2, hsa-mir-29b-2, hsa-mir-30d, hsa-mir-3193, hsa-mir-3165,
hsa-mir-3916, hsa-mir-6883, hsa-mir-6836, hsa-mir-4724, hsa-mir-4435-2, hsa-mir-3621, hsa-mir-194-2, hsa-mir-6882, hsa-mir-188, hsa-mir-4663, hsa-mir-7107, hsa-mir-548as, hsa-mir-6806, hsa-mir-571, hsa-mir-196a-1, hsa-mir-6841, hsa-mir-4800, hsa-mir-582, hsa-mir-590, hsa-mir-6748, hsa-mir-147b, hsa-mir-4714, hsa-mir-5692b, hsa-mir-181c, hsa-mir-664a,
hsa-mir-3656, hsa-mir-3941, hsa-mir-3196, hsa-mir-6869, hsa-mir-4424, hsa-mir-491, hsa-mir-6837, hsa-mir-3189, hsa-mir-4781, hsa-mir-576, hsa-mir-569, hsa-mir-6807, hsa-mir-634, hsa-mir-26b, hsa-mir-4730, hsa-mir-6727, hsa-mir-4436b-2, hsa-mir-6822, hsa-mir-99b, hsa-mir-203a, hsa-mir-4741, hsa-mir-3140, hsa-mir-6501, hsa-mir-5000, hsa-mir-941-4,
hsa-mir-558, hsa-mir-586, hsa-mir-4458, hsa-mir-3202-1, hsa-mir-6858, hsa-mir-4773-1, hsa-mir-421, hsa-mir-3176, hsa-mir-183, hsa-mir-744, hsa-mir-6770-3, hsa-mir-548aq, hsa-mir-7706, hsa-mir-761, hsa-mir-32, hsa-mir-6743, hsa-mir-4444-1, hsa-mir-6515, hsa-mir-151a, hsa-mir-4695, hsa-mir-449c, hsa-mir-326, hsa-mir-548ar, hsa-mir-4784, hsa-mir-3160-1,
hsa-mir-644a, hsa-mir-4308, hsa-mir-7848, hsa-mir-5194, hsa-mir-1303, hsa-mir-4779, hsa-mir-4476, hsa-mir-628, hsa-mir-6825, hsa-mir-4263, hsa-mir-218-1, hsa-mir-4765, hsa-mir-4518, hsa-mir-3126, hsa-mir-4659a, hsa-mir-6081, hsa-mir-4726, hsa-mir-505, hsa-mir-635, hsa-mir-424, hsa-mir-3161, hsa-mir-3610, hsa-mir-6124, hsa-mir-4797, hsa-mir-548s,
hsa-mir-3909, hsa-mir-4709, hsa-mir-7855, hsa-mir-100, hsa-mir-92b, hsa-mir-324, hsa-mir-7851, hsa-mir-6859-3, hsa-mir-3926-1, hsa-mir-545, hsa-mir-941-5, hsa-mir-4435-1, hsa-mir-6789, hsa-mir-454, hsa-mir-6875, hsa-mir-3658, hsa-mir-3137, hsa-mir-1302-4, hsa-mir-1287, hsa-mir-1255b-2, hsa-mir-6075, hsa-mir-4722, hsa-mir-3122, hsa-mir-4315-1, hsa-mir-4504,
hsa-mir-1281, hsa-mir-4315-2, hsa-mir-632, hsa-mir-200b, hsa-mir-5697, hsa-mir-484, hsa-mir-5579, hsa-mir-556, hsa-mir-504, hsa-mir-4540, hsa-mir-6816, hsa-mir-3686, hsa-mir-3138, hsa-mir-4641, hsa-mir-1276, hsa-mir-3142, hsa-mir-1285-1, hsa-mir-450b, hsa-mir-6740, hsa-mir-3646, hsa-mir-5187, hsa-mir-924, hsa-mir-6731, hsa-mir-4681, hsa-mir-6719,
hsa-mir-566, hsa-mir-607, hsa-mir-7109, hsa-mir-708, hsa-mir-624, hsa-mir-1469, hsa-mir-3939, hsa-mir-1539, hsa-mir-5095, hsa-mir-4499, hsa-mir-548e, hsa-mir-4720, hsa-mir-450a-2, hsa-mir-6829, hsa-mir-6729, hsa-mir-548j, hsa-mir-6794, hsa-mir-580, hsa-let-7e, hsa-mir-4448, hsa-mir-3200, hsa-mir-4439, hsa-mir-3119-2, hsa-mir-4474, hsa-mir-8057,
hsa-mir-3162, hsa-mir-4473, hsa-mir-4774, hsa-mir-2110, hsa-mir-6846, hsa-mir-6736, hsa-mir-640, hsa-mir-4296, hsa-mir-3616, hsa-mir-378j, hsa-mir-555, hsa-mir-362, hsa-mir-5699, hsa-let-7d, hsa-mir-1253, hsa-mir-6810, hsa-mir-375, hsa-mir-4793, hsa-mir-1302-11, hsa-mir-3155a, hsa-mir-943, hsa-mir-4317, hsa-mir-4511, hsa-mir-3655, hsa-mir-940,
hsa-mir-608, hsa-mir-6125, hsa-mir-4803, hsa-mir-4639, hsa-mir-4457, hsa-mir-103a-2, hsa-mir-3671, hsa-mir-3978, hsa-mir-33a, hsa-mir-1233-2, hsa-mir-423, hsa-mir-6830, hsa-mir-6509, hsa-mir-23b, hsa-mir-7161, hsa-mir-664b, hsa-mir-4748, hsa-mir-6828, hsa-mir-1289-1, hsa-mir-7641-2, hsa-mir-6505, hsa-mir-592, hsa-mir-6508, hsa-mir-7110, hsa-mir-3199-2,
hsa-mir-8082, hsa-mir-193b, hsa-mir-1322, hsa-mir-597, hsa-mir-6862-2, hsa-mir-5587, hsa-mir-5582, hsa-mir-8485, hsa-mir-449b, hsa-mir-5092, hsa-mir-1268b, hsa-mir-4728, hsa-mir-562, hsa-mir-6832, hsa-mir-4500, hsa-mir-3607, hsa-mir-8085, hsa-mir-619, hsa-mir-361, hsa-mir-6862-1, hsa-mir-6763, hsa-mir-4632, hsa-mir-659, hsa-mir-103a-1, hsa-mir-6747,
hsa-mir-3120, hsa-mir-548h-3, hsa-mir-6801, hsa-mir-200a, hsa-mir-3064, hsa-mir-6892, hsa-mir-1292, hsa-mir-1236, hsa-mir-3657, hsa-mir-6750, hsa-mir-8058, hsa-mir-611, hsa-mir-4753, hsa-mir-4485, hsa-mir-574, hsa-mir-502, hsa-mir-6514, hsa-mir-181a-1, hsa-mir-1255a, hsa-mir-876, hsa-mir-1264, hsa-mir-937, hsa-mir-548k, hsa-mir-5583-2, hsa-mir-638,
hsa-mir-378d-2, hsa-mir-4688, hsa-mir-921, hsa-mir-567, hsa-mir-6511b-2, hsa-mir-5009, hsa-mir-7113, hsa-mir-30b, hsa-mir-614, hsa-mir-425, hsa-mir-6848, hsa-mir-548aa-2, hsa-mir-4690, hsa-mir-6873, hsa-mir-1307, hsa-mir-106b, hsa-mir-448, hsa-mir-365b, hsa-mir-3684, hsa-mir-4763, hsa-mir-449a, hsa-mir-6723, hsa-mir-3667, hsa-mir-4459, hsa-mir-1289-2,
hsa-mir-181b-1, hsa-mir-4503, hsa-mir-4449, hsa-mir-615, hsa-mir-4258, hsa-mir-1243, hsa-mir-3153, hsa-mir-6821, hsa-mir-6813, hsa-mir-548bb, hsa-mir-4307, hsa-mir-6853, hsa-mir-153-1, hsa-mir-6894, hsa-mir-4751, hsa-mir-6866, hsa-mir-4651, hsa-mir-4786, hsa-mir-3130-2, hsa-mir-933, hsa-mir-24-1, hsa-mir-1273d, hsa-mir-105-2, hsa-mir-3134, hsa-mir-6850,
hsa-mir-3917, hsa-mir-296, hsa-mir-6800, hsa-mir-6780b, hsa-mir-9-3, hsa-mir-4727, hsa-mir-6132, hsa-mir-548o-2, hsa-let-7i, hsa-mir-6781, hsa-mir-339, hsa-mir-6070, hsa-mir-5091, hsa-mir-7111, hsa-mir-4517, hsa-mir-941-2, hsa-mir-764, hsa-mir-6744, hsa-mir-4635, hsa-mir-4440, hsa-mir-3132, hsa-mir-660, hsa-mir-6783, hsa-mir-4254, hsa-mir-92a-1,
hsa-mir-6823, hsa-mir-4421, hsa-mir-7157, hsa-mir-7847, hsa-mir-548aw, hsa-mir-6868, hsa-mir-577, hsa-mir-6766, hsa-mir-2355, hsa-mir-1914, hsa-mir-3136, hsa-mir-3179-4, hsa-mir-6808, hsa-mir-625, hsa-mir-4498, hsa-mir-548am, hsa-mir-4642, hsa-mir-1248, hsa-mir-3618, hsa-mir-548at, hsa-mir-3652, hsa-mir-4657, hsa-mir-5581, hsa-mir-6861, hsa-mir-378e,
hsa-mir-616, hsa-mir-600, hsa-mir-192, hsa-mir-346, hsa-mir-8066, hsa-mir-452, hsa-mir-3692, hsa-mir-8077, hsa-mir-3150a, hsa-mir-3135a, hsa-mir-636, hsa-mir-4427, hsa-mir-711, hsa-mir-581, hsa-mir-4673, hsa-mir-16-2, hsa-mir-4441, hsa-mir-17, hsa-mir-4999, hsa-mir-2116, hsa-mir-4259, hsa-mir-4743, hsa-mir-18a, hsa-mir-4647, hsa-mir-1249,
hsa-mir-5702, hsa-mir-1915, hsa-mir-7-3, hsa-mir-6812, hsa-mir-1271, hsa-mir-15a, hsa-mir-3936, hsa-mir-4489, hsa-mir-3129, hsa-let-7a-1, hsa-mir-140, hsa-mir-639, hsa-mir-4687, hsa-mir-7106, hsa-mir-6847, hsa-mir-1244-1, hsa-mir-3133, hsa-mir-6835, hsa-mir-6876, hsa-mir-1298, hsa-mir-1290, hsa-mir-4482, hsa-mir-7854, hsa-mir-320a, hsa-mir-1913,
hsa-mir-4713, hsa-mir-6793, hsa-mir-6778, hsa-mir-345, hsa-mir-3613, hsa-mir-6511b-1, hsa-mir-4747, hsa-mir-25, hsa-mir-938, hsa-mir-5096, hsa-mir-3938, hsa-mir-6735, hsa-mir-1284, hsa-mir-6775, hsa-mir-4669, hsa-mir-1908, hsa-mir-378a, hsa-mir-3620, hsa-mir-1288, hsa-mir-3942, hsa-mir-6797, hsa-mir-30e, hsa-mir-5088, hsa-mir-3960, hsa-mir-29c,
hsa-mir-6769b, hsa-mir-769, hsa-mir-591, hsa-mir-6779, hsa-mir-374b, hsa-mir-142, hsa-mir-7108, hsa-mir-4787, hsa-mir-4745, hsa-mir-4470, hsa-mir-3181, hsa-mir-7704, hsa-mir-6839, hsa-mir-3127, hsa-mir-1254-1, hsa-mir-4762, hsa-mir-4329, hsa-mir-15b, hsa-mir-885, hsa-mir-4731, hsa-mir-3121, hsa-mir-3914-2, hsa-mir-6870, hsa-mir-4706, hsa-mir-4777,
hsa-mir-27b, hsa-mir-3158-1, hsa-mir-630, hsa-mir-5008, hsa-mir-3179-1, hsa-mir-3144, hsa-mir-6867, hsa-mir-1231, hsa-mir-604, hsa-mir-153-2, hsa-mir-4422, hsa-mir-196a-2, hsa-mir-588, hsa-mir-647, hsa-mir-5193, hsa-mir-6502, hsa-mir-612, hsa-mir-6811, hsa-mir-542, hsa-mir-6845, hsa-mir-4771-2, hsa-mir-550a-3, hsa-mir-1305, hsa-mir-4665, hsa-mir-4285,
hsa-mir-5585, hsa-mir-4519, hsa-mir-6834, hsa-mir-3192, hsa-mir-155, hsa-mir-4306, hsa-mir-4515, hsa-mir-1273h, hsa-mir-4512, hsa-mir-4434, hsa-mir-6717, hsa-mir-105-1, hsa-mir-1178, hsa-mir-767, hsa-mir-181d, hsa-mir-4738, hsa-mir-7843, hsa-mir-548ac, hsa-mir-4469, hsa-mir-4701, hsa-mir-7703, hsa-mir-378g, hsa-mir-4723, hsa-mir-6745, hsa-mir-1203,
hsa-mir-6133, hsa-mir-561, hsa-mir-671, hsa-mir-4744, hsa-mir-6838, hsa-mir-6506, hsa-mir-4655, hsa-mir-6798, hsa-mir-4467, hsa-mir-1909, hsa-mir-6826, hsa-mir-6799, hsa-mir-6818, hsa-mir-598, hsa-mir-3944, hsa-mir-5003, hsa-mir-6790, hsa-mir-3177, hsa-mir-4292, hsa-mir-6739, hsa-mir-4721, hsa-mir-125a, hsa-mir-4438, hsa-mir-4506, hsa-mir-1229,
hsa-mir-5787, hsa-mir-5584, hsa-mir-6516, hsa-mir-224, hsa-mir-4304, hsa-mir-6741, hsa-mir-34a, hsa-mir-6809, hsa-mir-595, hsa-mir-554, hsa-mir-5687, hsa-mir-5191, hsa-mir-548l, hsa-mir-6871, hsa-mir-5006, hsa-mir-6771, hsa-mir-4782, hsa-mir-6856, hsa-mir-3662, hsa-mir-93, hsa-mir-6742, hsa-mir-4326, hsa-mir-5698, hsa-mir-765, hsa-mir-1291,
hsa-mir-548h-1, hsa-mir-6864, hsa-mir-3116-1, hsa-mir-532, hsa-mir-4646, hsa-mir-1182, hsa-mir-16-1, hsa-mir-7844, hsa-mir-8064, hsa-mir-4257, hsa-mir-208b, hsa-mir-4529, hsa-mir-124-3, hsa-mir-3653, hsa-mir-2861, hsa-mir-4755, hsa-mir-3163, hsa-mir-101-1, hsa-mir-559, hsa-mir-6755, hsa-mir-6734, hsa-mir-4324, hsa-mir-4281, hsa-mir-23c, hsa-mir-1233-1,
hsa-mir-6732, hsa-mir-6857, hsa-mir-30c-1, hsa-mir-936, hsa-mir-3611, hsa-mir-626, hsa-mir-6878, hsa-mir-629, hsa-mir-7976, hsa-mir-548d-1, hsa-mir-4323, hsa-mir-637, hsa-mir-5586, hsa-mir-4658, hsa-mir-6512, hsa-mir-181b-2, hsa-mir-1273g, hsa-mir-548al, hsa-mir-3170, hsa-mir-26a-2, hsa-mir-6733, hsa-mir-4804, hsa-mir-1537, hsa-mir-579, hsa-mir-6768,
hsa-mir-3614, hsa-mir-148a, hsa-mir-141, hsa-mir-3182, hsa-mir-6877, hsa-mir-96, hsa-mir-152, hsa-mir-1304, hsa-mir-1224, hsa-mir-181a-2, hsa-mir-215, hsa-mir-6754, hsa-mir-5682, hsa-mir-5690, hsa-mir-6884, hsa-mir-942, hsa-mir-6804, hsa-mir-1183, hsa-mir-7114, hsa-mir-613, hsa-mir-199a-1, hsa-mir-3152, hsa-mir-6851, hsa-mir-1911, hsa-mir-4725,
hsa-mir-500b, hsa-mir-187, hsa-mir-6730, hsa-mir-3973, hsa-mir-1306, hsa-mir-4320, hsa-mir-2277, hsa-mir-4644, hsa-let-7f-1, hsa-mir-6773, hsa-mir-6886, hsa-mir-6814, hsa-mir-3659, hsa-mir-1286, hsa-mir-3682, hsa-mir-6759, hsa-mir-2276, hsa-mir-6762, hsa-mir-486-1, hsa-mir-1226, hsa-mir-648, hsa-mir-589, hsa-mir-6749, hsa-mir-1204, hsa-mir-3922,
hsa-mir-3157, hsa-mir-6772, hsa-mir-6819, hsa-mir-194-1, hsa-mir-1825
